PMC9314667-Table 1.xlsx-Regulons-MITF MITF
Homo sapiens, Enrichr library Rummagene transcription factors

Study: PMC9314667
Set type: gene sets mined from supplementary tables of open-access papers
Resource: https://rummagene.com/

Genes (1788):
A2M, ABCA5, ABCB5, ABCC2, ABCC5, ABCD1, ABHD2, ABI1, ABR, ACAA2, ACAP2, ACBD5, ACBD6, ACO2, ACOT7, ACOX1, ACP5, ACSL1, ACSL3, ACTG2, ADAM10, ADAM23, ADAMTS2, ADARB1, ADCY1,
ADCY2, ADD3, ADGRG6, ADIPOR1, ADIPOR2, ADRA2A, ADRM1, AEN, AFDN, AFF3, AFG3L2, AGAP3, AGPAT2, AHCY, AHCYL1, AIFM1, AIFM2, AIFM3, AIP, AK2, AKAP13, AKAP7, ALAS1, ALDH18A1, ALDH1A1,
ALDH1A2, ALDH2, ALDOA, ALG1, ALG12, ALG1L2, ALG3, ALG8, ALX1, AMDHD2, AMMECR1, ANKHD1, ANKHD1-EIF4EBP3, ANKRD27, ANKRD39, ANKRD44, ANKRD6, ANKRD7, ANKS1A, ANO5, ANP32A, ANP32CP, ANXA4, ANXA5, ANXA6,
AP1S2, AP1S3, AP3D1, AP3M1, AP3M2, APBB1, APCDD1, APH1B, APLP2, APOC1, APOD, APOE, APOLD1, APOO, ARFGAP1, ARFGAP3, ARFGEF2, ARHGAP15, ARHGAP32, ARHGAP5, ARID5B, ARL10, ARL5A, ARMC9, ARMCX1,
ARMCX3, ARMCX6, ARPP19, ARRB1, ARSG, ARSI, ASAH1, ASB4, ASCC1, ASPNAT, ASRGL1, ATG14, ATM, ATMIN, ATOH8, ATOX1, ATP10A, ATP10B, ATP11A, ATP13A2, ATP1A1, ATP5F1C, ATP5F1E, ATP5F1EP2, ATP5MC1,
ATP5MC3, ATP5MF, ATP5MJ, ATP5MK, ATP5PF, ATP5PO, ATP6AP1, ATP6AP2, ATP6V0A1, ATP6V0B, ATP6V0D1, ATP6V0E1, ATP6V0E2, ATP6V1A, ATP6V1B2, ATP6V1C1, ATP6V1D, ATP6V1E1, ATP6V1E2, ATP6V1F, ATP6V1G1, ATP6V1H, ATP7A, ATP8B2, AVPI1,
AXIN2, B3GAT1, B3GNT2, B4GALT4, B4GALT5, BAAT, BACE2, BAIAP2, BAIAP2L2, BAK1, BAMBI, BATF, BAZ2B, BCAN, BCAS3, BCHE, BCL11A, BCL2, BCL2A1, BCL2L13, BCOR, BDH1, BDH2, BECN1, BEST1,
BFAR, BHLHE41, BIK, BIN3, BIRC7, BLM, BLMH, BMP2K, BMPR2, BNIP2, BOLA1, BPGM, BPHL, BPTF, BRD2, BRI3, BTBD10, BTG3, BTN2A1, BTN2A2, BTN2A3P, BZW2, C8orf44-SGK3, CA14, CA8,
CABLES1, CACNA1H, CALM3, CALU, CAMK1D, CAMTA1, CANX, CAPG, CAPN3, CARD14, CARMIL1, CBLB, CCAR1, CCDC3, CCDC43, CCDC91, CCL18, CCL28, CCL3, CCL3L1, CCL3L3, CCNB1IP1, CCND1, CCPG1, CCT3,
CD164, CD276, CD320, CD63, CD81, CD9, CDC16, CDC42, CDC42SE1, CDC45, CDH1, CDH19, CDH3, CDK1, CDK2, CDK2AP2, CDK5R1, CDKL2, CDKN1C, CDYL, CEACAM1, CEACAM5, CEACAM6, CEACAM7, CEBPZ,
CECR2, CELF2, CELSR1, CELSR2, CEP162, CEP68, CERK, CERT1, CES1, CES1P1, CGGBP1, CHAC1, CHCHD1, CHCHD10, CHCHD2, CHCHD2P9, CHCHD3, CHCHD6, CHD1, CHD7, CHKA, CHL1, CHM, CHMP1B, CHMP2B,
CHN2, CHPT1, CHST11, CHST9, CHURC1-FNTB, CIAO2A, CIART, CIB2, CILK1, CISD1, CITED1, CLCN3, CLCN5, CLCN6, CLCN7, CLDN14, CLN6, CLN8, CLPTM1L, CLPX, CMAS, CMTM4, CNDP2, CNNM3, CNP,
CNPY3, CNTN1, COL11A1, COL14A1, COL4A1, COL9A3, COLEC11, COMMD3, COMMD9, COMT, CORO1B, COX17, COX5A, COX5B, COX6A1, COX6B1, COX6C, COX7A2, COX7A2L, COX7A2P2, COX7B, COX7C, COXFA4, CPA2, CPB2,
CPEB1, CPEB4, CPM, CPN1, CPNE1, CPPED1, CPSF2, CPVL, CRELD1, CRELD2, CREM, CROCC, CRTC3, CRYAB, CRYL1, CSGALNACT1, CSTB, CTBP2, CTCF, CTNNA2, CTNNB1, CTNS, CTSA, CTSB, CTSD,
CTSF, CTSH, CTSZ, CTTN, CUEDC2, CUL2, CUX1, CXXC5, CYB5A, CYB5R4, CYCS, CYGB, CYP27A1, CYP2U1, CYP51A1, CYRIB, CYTH3, CYTL1, DAAM1, DAAM2, DAB2, DAD1, DAPK1, DBI, DBNDD1,
DCAF11, DCLRE1C, DCPH1, DCT, DCTPP1, DCXR, DDI2, DDIT3, DDT, DDTL, DDX10, DDX25, DDX28, DDX59, DECR1, DEF6, DENND10, DENND10P1, DENND2D, DERA, DEXI, DGCR6, DGCR6L, DGCR8, DGKI,
DHCR24, DHCR7, DHRS7, DHTKD1, DHX33, DICER1, DIDO1, DIP2B, DIP2C, DIPK1A, DIPK1B, DIPK1C, DLGAP1, DLX5, DMKN, DMXL1, DMXL2, DNAAF9, DNAI3, DNAJA4, DNAJB11, DNAJB12, DNAJB14, DNAJC1, DNAJC12,
DNAJC15, DNAJC3, DNAJC8, DNAL4, DNASE2, DNASE2B, DNMT3A, DOCK7, DOK5, DPP3, DPP4, DPP7, DPP8, DPY30, DRAM2, DRG1, DSTYK, DTNBP1, DUSP10, DUSP3, DUSP4, DVL2, DYM, DYNC1I1, DYNC1I2,
DYNC1LI2, DYNLL1, DYNLT2B, ECE2, EDNRB, EEIG1, EFHD1, EGLN1, EGR1, EI24, EIF1AX, EIF1AY, EIF3A, EIF4EBP2, EIF5A2, EIF5B, ELF1, ELMOD2, EMILIN2, EML4, EN2, ENO2, ENOX1, ENTPD1, ENTPD6,
EPB41, EPB41L3, EPB41L5, EPC1, EPHA4, EPHA5, EPHX1, ERBB3, ERC1, ERG28, ERI3, ERICH1, ERP29, ESCO1, ESR2, ESRP1, ESS2, ETFA, ETNK1, ETV5, EVI5, EWSR1, EXOC3, EXOC5, FABP3,
FABP5, FABP5P3, FADD, FAH, FAHD1, FAHD2A, FAHD2B, FAM124A, FAM161A, FAM167B, FAM174B, FAM174C, FAM177A1, FAM178B, FAM53B, FAM81A, FAM89A, FAM8A1, FAR2, FARP1, FARP2, FASTK, FASTKD1, FASTKD4, FBH1,
FBLN1, FBXO11, FBXO16, FBXO25, FBXO32, FBXO7, FCER1G, FCMR, FDFT1, FDPS, FDX1, FDXR, FEM1B, FEZ1, FGD1, FGD4, FHIT, FIG4, FIP1L1, FKBP11, FKBP1A, FKBP1C, FLOT1, FMN1, FMN2,
FMR1, FN3K, FNBP1L, FNIP2, FNTB, FOS, FOXN2, FOXRED2, FRMD4B, FSTL5, FTH1, FXYD3, FXYD6, FXYD6P3, FYN, FZD3, G3BP1, G3BP2, GAB1, GAB2, GAB4, GALM, GALNT3, GALNTL6, GAPDH,
GAPDHS, GAS2L3, GAS7, GBA1, GBF1, GCAT, GDF15, GDI2, GET1, GFOD1, GFPT1, GGA1, GGA2, GGCT, GHDC, GHITM, GIPC3, GIT1, GJB1, GLA, GLMP, GLOD4, GLRX2, GLUL, GM2A,
GMPR, GNA13, GNAI1, GNAL, GNAS, GNB4, GNG11, GNG7, GNL1, GNL3L, GNPDA1, GNPTAB, GNPTG, GOLGA7B, GPAM, GPAT4, GPD2, GPM6A, GPM6B, GPNMB, GPR137B, GPR143, GPR161, GPR180, GPR19,
GPRC5B, GRAMD4, GRB10, GREB1, GRK3, GRN, GRSF1, GRTP1, GSN, GSR, GSTM4, GSTO1, GTF3A, GTF3C1, GUF1, GUSB, GYPC, GZF1, H2AJ, H2AZ1, HACD1, HACD3, HADH, HADHA, HADHB,
HAUS1, HBS1L, HDAC4, HDDC2, HEATR5A, HEBP1, HELZ, HERPUD1, HES6, HEXA, HEY1, HHAT, HIBCH, HIC2, HIF1A, HIGD2A, HIGD2B, HK1, HK2, HMCN1, HMG20A, HMG20B, HMGB1, HMGB3, HMGCR,
HMGCS1, HMGN3, HMGN5, HMGXB4, HMOX1, HMOX2, HNRNPA2B1, HNRNPF, HNRNPH3, HOXC5, HPGD, HPS1, HPS4, HPS5, HRH2, HRK, HS1BP3, HS2ST1, HSD17B10, HSD17B11, HSD17B14, HSP90AB1, HSP90AB3P, HSP90B1, HSP90B2P,
HSPA12A, HSPA2, HSPA4, HSPA8, HSPA9, HSPBAP1, HSPE1, HTRA3, HYAL2, ID2, ID3, ID4, IDH1, IDH3A, IFNGR1, IFNGR2, IFT27, IFT81, IFTAP, IGF1, IGF2R, IGFBP2, IGHMBP2, IGSF11, IGSF3,
IGSF8, IL12RB2, IL16, IL17RA, IL1RAP, IL6R, ILRUN, IMMP2L, IMP3, IMPA2, INPP4B, INTS3, INTS9, IPO13, IQCE, IQCK, IQGAP1, IRF4, IRX6, ISG20, ISM1, ISYNA1, ITGA7, ITGAE, ITGB1BP1,
ITGB7, ITIH5, ITPK1, ITPKB, ITPR2, IVNS1ABP, JAKMIP2, JARID2, JAZF1, JOSD1, KANK1, KAT2B, KCNAB2, KCNIP2, KCNN2, KCTD20, KCTD7, KDELR3, KDM2A, KGD4, KIF16B, KIF1A, KIF3A, KIFC3, KIN,
KIT, KLF13, KLF6, KLHL22, KLHL24, KLHL7, KMT5B, KRAS, KREMEN1, KRT27, KRTAP19-3, KYAT3, L3MBTL2, LAMA1, LAMP1, LAMP2, LAPTM4A, LAPTM4B, LARGE1, LBH, LCMT1, LCOR, LCP2, LDAF1, LDB1,
LDHB, LDLRAD3, LDLRAP1, LEF1, LGALS3, LGMN, LHX6, LIG3, LIMD2, LIMK2, LINGO1, LINS1, LIPA, LITAF, LMBRD1, LMBRD2, LMF1, LMF2, LONP2, LONRF1, LPCAT1, LRCH3, LRGUK, LRMDA, LRP12,
LRPAP1, LRPPRC, LRRC23, LRRC28, LRRC39, LSAMP, LSS, LTO1, LUM, LYPD1, LYPLAL1, LYRM2, LYST, LZTR1, LZTS1, M6PR, MACIR, MACO1, MAD1L1, MAD2L1BP, MAF, MAFF, MAGEB1, MAGEB2, MAGEB4,
MAGED2, MAN1C1, MAP1LC3B, MAP1LC3B2, MAP3K1, MAP3K11, MAP3K8, MAP4K3, MAP7D2, MAPDA, MAPK1, MAPK3, MAPK4, MAPK6, MAPRE1, MAPT, MARCKS, MARCKSL1, MARS2, MAST1, MASTL, MBP, MC1R, MCAM, MCC,
MCF2, MCF2L, MCOLN2, MCOLN3, MCRIP2, MDH1, MECP2, MED24, MEF2C, MEGF9, MELTF, MERTK, MESD, MEST, METTL9, MFGE8, MGA, MGAT4A, MGST3, MICA, MICAL1, MICB, MICOS10-NBL1, MIF, MINDY2,
MINDY3, MIPEP, MITF, MIX23, MKNK1, MLANA, MLLT10, MLST8, MLXIP, MMGT1, MMP14, MMP15, MMP17, MNS1, MOAP1, MOCS1, MORC3, MORF4L1, MORN2, MOSPD1, MOSPD3, MOXD1, MPHOSPH8, MPPED2, MPZ,
MRAS, MRPL40, MRPL44, MRPL46, MRPL48, MRPL52, MRPS11, MRPS15, MRPS16, MRPS18A, MRPS18B, MRPS28, MRPS5, MRPS6, MRPS9, MRS2, MSC, MSI2, MSRB2, MTDH, MTFMT, MTFP1, MTIF2, MTIF3, MTMR4,
MTPAP, MTRES1, MTUS1, MTX2, MVD, MXI1, MYH10, MYLIP, MYO10, MYO1D, MYO5A, MYO9B, NAA11, NAB2, NAGA, NAGK, NAMPT, NANS, NAP1L5, NAPG, NARF, NARS2, NAV2, NBL1, NCALD,
NCK2, NCOA4, NDE1, NDEL1, NDUFA1, NDUFA9, NDUFAB1, NDUFAF4, NDUFB1, NDUFB10, NDUFB2, NDUFB4, NDUFB5, NDUFC1, NDUFC2, NDUFC2-KCTD14, NDUFS5, NDUFS7, NDUFV1, NDUFV2, NDUFV3, NEDD9, NEK3, NEO1, NEU1,
NFATC2, NFE2L2, NHERF1, NHLRC3, NHSL1, NIN, NIPA2, NIT2, NKAIN1, NKAP, NLGN1, NLN, NMNAT1, NOAZFP, NOL7, NOP10, NOPCHAP1, NOX4, NPC2, NPL, NPM3, NR4A1, NR4A3, NRBF2, NRP2,
NSUN5, NSUN5P2, NT5DC1, NTAN1, NUDT14, NUDT3, NUDT4, NUDT9, NUFIP2, NUP155, NUP210, NUP50, NUP93, OAT, OCA2, OLFM1, ONECUT2, OPA1, ORC6, OSBPL1A, OSBPL2, OSBPL8, OSBPL9, OSGEP, OSGIN1,
OSTC, OSTM1, OTUD7B, OXNAD1, P2RX4, P2RX7, PACC1, PACSIN2, PAG1, PALB2, PARL, PARP1, PARVB, PAX3, PBK, PBRM1, PC, PCDH7, PCF11, PCGF5, PCMT1, PDCD10, PDCD6, PDE10A, PDE3A,
PDE4D, PDE4DIP, PDHA1, PDIA3, PDIA5, PDIA6, PDK3, PDK4, PDRG1, PDXDC1, PDXDC2P, PDZRN3, PEBP1, PECR, PELI2, PELP1, PEPD, PER1, PER3, PES1, PFDN4, PFKFB2, PFKFB4, PGAP6, PGBD1,
PGBD2, PGBD5, PGM1, PHACTR1, PHB1, PHETA2, PHF20, PHLDA3, PHTF2, PHYH, PI4K2A, PI4KA, PIGH, PIGP, PIK3CB, PIK3CD, PIK3R1, PIK3R3, PIM3, PINX1, PIP4K2A, PIP4P2, PIR, PITRM1, PJA1,
PKMYT1, PKNOX2, PLA1A, PLA2G15, PLA2G4A, PLAAT3, PLD1, PLEKHA4, PLEKHA5, PLEKHB2, PLEKHG1, PLEKHG4, PLEKHH1, PLEKHH2, PLEKHO2, PLOD3, PLP1, PLS3, PLSCR1, PLTP, PLXNA1, PLXNC1, PMEPA1, PMP2, PMP22,
PNKD, PNPLA3, POGK, POLA1, POLB, POLR1A, POP1, POPDC3, POR, POU3F1, PPA1, PPARA, PPARD, PPARGC1A, PPARGC1B, PPCS, PPFIA1, PPFIBP2, PPIA, PPIB, PPIF, PPIG, PPIL2, PPIP5K2, PPM1A,
PPME1, PPP1R14C, PPP2R3C, PPP4R2, PPP6R3, PPT1, PPT2, PRDM15, PRDX4, PREP, PREPL, PREX1, PRKAR1A, PRKD3, PROM1, PROS1, PRP4K, PRPF18, PRR5, PRTG, PRUNE2, PSAP, PSEN2, PSG1, PSG3,
PSG4, PSG6, PSG7, PSG8, PSG9, PSKH1, PSMA7, PSMB10, PSMB4, PSMB5, PSPH, PSTK, PSTPIP2, PTCD3, PTCRA, PTEN, PTER, PTGFRN, PTGR3, PTP4A1, PTPN9, PTPRS, PTPRU, PTPRZ1, PTRH1,
PTTG1IP, PUDP, PWP1, PYCARD, QDPR, QPCT, QPRT, RAB11FIP4, RAB17, RAB18, RAB1A, RAB27A, RAB29, RAB31, RAB32, RAB33A, RAB38, RAB3A, RAB3C, RAB5B, RAB5C, RAB6A, RAB6B, RAB6C, RAB6D,
RAB7A, RAB8B, RAB9A, RABAC1, RAC3, RAD51C, RAD9A, RALYL, RANBP10, RANBP2, RANGRF, RAP1GAP, RAP2B, RASEF, RASGEF1A, RASGRF1, RASGRP3, RASIP1, RASSF3, RBBP4, RBBP6, RBM17, RBM19, RBM28, RBM4,
RBM4B, RBMX2, RBX1, RCCD1, RCE1, RCHY1, RDH11, RDX, RENBP, REPS1, RETREG1, RETREG2, REV1, REV3L, RFLNB, RGS1, RGS10, RGS12, RGS14, RGS19, RGS20, RHOQ, RICTOR, RIMKLB, RIMOC1,
RIPK4, RIT1, RLBP1, RMND1, RMP64, RNASEK, RNF113A, RNF125, RNF13, RNF130, RNF14, RNF144A, RNF144B, RNF185, RNF19A, RNF19B, RNF8, RNLS, RNMT, ROBO2, ROPN1, ROPN1B, RPAP2, RPL39L, RPLP1,
RPP25, RPS12, RPS19BP1, RPS27, RPS27L, RPS29, RPS6KA2, RPS6KA5, RPS6KB2, RPS6KC1, RRAGC, RRAGD, RRBP1, RREB1, RRP1, RRP1B, RSRP1, RSU1, RTN4IP1, RTN4R, RTP4, RTTN, RUFY3, RUNX3, RWDD1,
RXRG, S100A1, SAMD5, SAMM50, SAR1A, SARAF, SASH1, SAT1, SCAMP2, SCAPER, SCARB1, SCD, SCIN, SCML4, SCO2, SCPEP1, SCRN1, SDC3, SDCBP, SDF2, SDF2L1, SDHC, SEC11C, SEC61B, SEC63,
SELENOW, SEMA4C, SEMA5A, SEMA6A, SEMA6D, SEPHS1, SERF2, SERINC5, SERPINF1, SERPINI1, SESN3, SETDB2, SEZ6L2, SF3B1, SFI1, SGCD, SGK1, SGK3, SGPL1, SH3BGRL, SH3BP5, SH3TC1, SH3YL1, SHC4, SHCBP1,
SHE, SHISA4, SHTN1, SIAH1, SIPA1L2, SIRAL2, SIRPA, SKIC8, SLAMF7, SLC11A2, SLC12A2, SLC12A7, SLC12A9, SLC16A10, SLC16A6, SLC17A5, SLC19A2, SLC1A4, SLC22A23, SLC23A2, SLC24A5, SLC25A13, SLC25A16, SLC25A17, SLC25A23,
SLC25A25, SLC25A33, SLC25A36, SLC25A39, SLC25A4, SLC25A5, SLC26A11, SLC26A4, SLC27A3, SLC27A5, SLC29A1, SLC2A8, SLC30A10, SLC31A1, SLC35A4, SLC35B1, SLC35B3, SLC35B4, SLC35F5, SLC37A1, SLC38A7, SLC38A8, SLC39A10, SLC39A11, SLC39A6,
SLC3A2, SLC45A2, SLC49A4, SLC5A6, SLC67A1, SLC6A15, SLC6A17, SLC6A8, SLC7A11, SLC7A2, SLC7A4, SLC7A5, SLC7A8, SLCO5A1, SLF2, SMARCB1, SMC1A, SMIM29, SMNDC1, SMPD1, SMYD3, SNAI2, SNAP29, SNCA, SNRNP25,
SNX1, SNX10, SNX12, SNX30, SNX4, SNX8, SNX9, SOAT1, SOCS6, SOD1, SORBS1, SORT1, SOS1, SOX10, SOX13, SOX4, SOX6, SPACDR, SPAG9, SPCS2, SPECC1, SPG21, SPNS1, SPP1, SPSB1,
SPTBN1, SQLE, SQSTM1, SRBD1, SRD5A3, SREBF2, SRP14, SRPK2, SRPX, SRRD, SRRM1, SRSF10, SS18L1, SSB, SSH1, SSR1, SSR4, SSU72, ST13, ST13P4, ST13P5, ST3GAL4, ST3GAL5, ST3GAL6, ST6GAL1,
ST6GALNAC1, ST6GALNAC2, ST7, ST8SIA1, STAG2, STAM, STARD3NL, STARD4, STARD7, STK32A, STK38L, STOM, STRADB, STX3, STX6, STX7, STXBP1, STXBP6, SWAP70, SYAP1, SYNE2, SYNGR1, SYNM, SYT11, SYT14,
SYTL2, TAB1, TAB3, TACR2, TAF11, TANC1, TBC1D10A, TBC1D14, TBC1D16, TBC1D20, TBC1D7, TBX2, TCEAL9, TCF25, TCFL5, TCN2, TCTN3, TDRD3, TDRD7, TESK2, TET1, TEX9, TFAM, TFAP2A, TFCP2L1,
TFIP11, TFPT, TFRC, THAP11, THAP7, THBS2, THEM4, THSD1, THSD7A, TIGAR, TIMM10, TIMM17A, TIMM23, TIMM23B, TIMM50, TIMM8B, TIMP2, TKTL1, TLE1, TLE3, TLE6, TLNRD1, TM7SF3, TM9SF2, TMC6,
TMCC2, TMED10, TMED3, TMEM126A, TMEM147, TMEM14A, TMEM150A, TMEM164, TMEM17, TMEM181, TMEM192, TMEM204, TMEM219, TMEM229B, TMEM268, TMEM33, TMEM38B, TMEM50B, TMEM51, TMEM63B, TMEM64, TMEM87A, TMEM97, TMEM98, TMOD2,
TMTC1, TNFAIP3, TNFRSF14, TNRC6B, TOB1, TOLLIP, TOM1, TOP1MT, TOR1AIP1, TP53, TPCN2, TPD52, TPPP, TRAF3IP2, TRAF5, TRAK2, TRAP1, TRAPPC1, TRAPPC2L, TRAPPC6A, TRIB1, TRIB2, TRIM2, TRIM24, TRIM33,
TRIM63, TRIP11, TRMU, TRPM1, TRPM7, TRPV2, TSHZ1, TSN, TSPAN12, TSPAN14, TSPAN3, TSPAN6, TSPAN9, TSPO, TSR2, TTC3, TTC39A, TTL, TTLL4, TTYH2, TTYH3, TUBA1A, TUBB2A, TULP4, TXN2,
TXNL1, TXNL4A, TYR, TYRP1, U2AF1, UAP1L1, UBAP2L, UBB, UBE2B, UBE2D2, UBE2I, UBE2J1, UBE2L3, UBE2L5, UBE2O, UBL3, UBR4, UCHL1, UCK1, UCP2, UGCG, ULK3, ULK4, UNC50, UPF2,
UPP1, UQCRC1, UQCRC2, UQCRFS1, UQCRFS1P1, UROS, USF2, USP32, USP36, USP46, USP48, USP51, USP53, USP54, USP6, USP6NL, USP8, UTP18, VAC14, VAMP2, VAPB, VARS2, VAT1, VDAC1, VDAC2,
VEGFB, VEPH1, VLDLR, VMA12, VPS13C, VPS18, VPS26A, VPS26C, VPS35, VPS41, VPS4B, VWA1, WASHC2A, WASHC2C, WASL, WBP11, WDFY1, WDR81, WDR91, WDSUB1, WHRN, WIPF3, WIPI1, WNK3, WNT4,
WRNIP1, WSB1, XBP1, XPNPEP1, XPOT, XRCC6, YBX1, YIPF4, YOD1, YPEL4, YTHDF2, YWHAZ, ZBTB24, ZBTB41, ZC3H13, ZCCHC17, ZCCHC2, ZDHHC24, ZDHHC6, ZEB2, ZFAND5, ZFP90, ZFYVE16, ZFYVE21, ZFYVE27,
ZMAT5, ZMYND11, ZNF24, ZNF267, ZNF292, ZNF362, ZNF449, ZNF462, ZNF503, ZNF593, ZNF689, ZNF704, ZNF706
